Organism: Homo sapiens
Source: miEAA, miRWalk GO mature

microRNAs (35):
hsa-miR-1-3p hsa-miR-103a-3p hsa-miR-10a-5p hsa-miR-122-5p hsa-miR-124-3p hsa-miR-125a-5p hsa-miR-129-5p hsa-miR-132-3p hsa-miR-146b-5p hsa-miR-148a-3p hsa-miR-155-5p hsa-miR-16-5p hsa-miR-17-3p hsa-miR-181a-5p hsa-miR-192-5p hsa-miR-193b-3p hsa-miR-214-3p hsa-miR-222-3p hsa-miR-26a-5p hsa-miR-26b-5p hsa-miR-30a-5p hsa-miR-324-3p hsa-miR-330-5p hsa-miR-335-5p hsa-miR-361-3p
hsa-miR-374b-5p hsa-miR-378a-3p hsa-miR-671-5p hsa-miR-744-5p hsa-miR-877-3p hsa-miR-9-5p hsa-miR-92a-3p hsa-miR-92b-3p hsa-miR-93-3p hsa-miR-93-5p

microRNA set: GO0006493 protein o linked glycosylation
